chloride:monoatomic cation symporter activity
Xenopus tropicalis, Gene Ontology annotations

Enables the transfer of a solute or solutes from one side of a membrane to the other according to the reaction: cation(out) + Cl-(out) = cation(in) + Cl-(in).

Identifier: GO:0015377
Parent terms: is a chloride transmembrane transporter activity; is a monoatomic anion:monoatomic cation symporter activity
Child terms with annotated genes: sodium:chloride symporter activity (23); potassium:chloride symporter activity (10)
Aspect: molecular function
Evidence codes: IEA electronic annotation

Genes annotated directly: enables, IEA (10):
- LOC100498108 (solute carrier family 12 member 9)
- slc12a1 (solute carrier family 12 member 1)
- slc12a2 (solute carrier family 12 member 2)
- slc12a3 (solute carrier family 12 member 3)
- slc12a3l (solute carrier family 12 member 3 like)
- slc12a4 (solute carrier family 12 (potassium/chloride transporter), member 4)
- slc12a5 (solute carrier family 12 member 5)
- slc12a6 (solute carrier family 12 member 6)
- slc12a8 (solute carrier family 12, member 8)
- slc12a9 (solute carrier family 12, member 9)

Further genes annotated to more specific terms (19):
slc18a1.8, slc18a2, slc6a8l, LOC101732756, slc6a8, slc18a1.7, slc6a11, slc6a6, slc18a1.3, XB5944457, slc18a1.5, slc18a1, slc6a3, slc6a1, slc6a12, slc6a4, slc18a1.4, lyl1, slc6a2
